TF targets of Nr3c1 glucorticoid receptor
Homo sapiens, Enrichr library Enrichr Users Contributed Lists 2020

Set type: gene lists contributed by users
Resource: https://maayanlab.cloud/Enrichr

Genes (263):
GPR37L1, NDP, RHCE, PROS1, RNF145, DBT, YARS2, DENND5A, PARP4, CEP120, LGMN, LYRM2, USP13, PCBP4, TMSB4X, SLC39A13, RNF13, DSEL, GTPBP6, HSD17B11, DHX15, TM7SF3, AGAP2, PLTP, HSPD1,
ACTR8, TOPBP1, HSPBP1, RWDD3, RPS27, RTN4R, RPAP3, FRMD8, EBAG9, RHD, SHC1, TIFA, FGGY, PPP5C, TYW3, ITPA, CYP20A1, USP38, MPHOSPH8, SEPHS2, DEPDC7, SCO1, RPL34, FGL2, LRP12,
KLHL5, KTN1, RASGEF1C, GSTM1, CFAP184, ESD, SNRPD1, EIF3C, AASS, RAB21, ADRM1, REV3L, SEC24B, SCN1B, SULF2, TRPM7, WWC2, YTHDF1, ACADM, PDPN, DPH3, NRBP2, KLHL24, TUBG1, SYNJ1,
POMP, S100A16, MAP1LC3B2, IDH3G, GNPNAT1, NCAPH, PSME1, SCRG1, PACRGL, PRELID1, ECHDC1, EGFL6, ALDOC, IFT70A, ATP6V1A, HHATL, WDR89, MAB21L2, EPN2, CNOT6L, ARIH1, CAMTA1, GLOD4, PSMD14, ZWINT,
SNX9, NAP1L2, RBKS, CALM1, FAM117B, MTCH1, RBM45, DHX36, PIK3C2G, PCNA, ARHGAP21, SLC25A24, GTF3C1, SLC5A3, CLN5, VKORC1, MBIP, UBE2S, TMED7-TICAM2, SLC20A2, POLE4, GSTM5, ARL11, MDH1, EIF3CL,
GABRG1, TRAM1L1, RBM4B, DUSP22, PIGP, MICOS10-NBL1, TRIM35, SH3GL2, TMED7, RTN1, MARK3, WDR44, DPH3P1, PTPRZ1, USP8, PIGA, VCP, DNM1L, TBCC, CPSF6, SLC25A39, BIN1, ACSL1, STEAP4, GPR85,
AFG3L2, EXD2, AMZ2, ATP1A3, NBL1, RBM34, CPD, STIM2, RALGPS2, RAB30, EXTL2, ACADSB, TEP1, LAP3, HSD17B12, COX6C, SLC22A5, PCMT1, FAM114A1, USP3, ORMDL2, FBXW11, RSPRY1, PIGQ, DAZAP2,
SFXN4, ANKRD34B, RNPC3, PLP2, FRMD8P1, MLLT11, TIMM13, SNAP23, APPBP2, CCDC12, NHP2, CSNK1G3, FAM110B, GPI, PPA2, PDHA1, LDHB, RNF149, PRPF38A, MTMR2, ILK, SLC45A4, EDNRB, CAPZB, FCHSD2,
TMEM131, PHGDH, MAP1LC3B, TNPO2, FBXO31, ABCA8, TBC1D15, SAMD4B, PAPOLA, NDUFA1, PTPRC, TMEM127, LXN, LPAR4, PJA2, CYP7B1, BRCC3, TRIM45, HINT3, ITFG1, OAZ2, ATP6V1C1, UBA6, COMMD10, GGH,
FAIM2, RNASE4, PHOSPHO2, F11R, SHANK1, BCKDK, LRP11, SYT1, RDH14, COIL, CCNY, RAB36, MRPS5, HSPA14, PEF1, AIFM1, ZNF532, IER5, IFT70B, SCNM1, SVIL, SLC30A7, NPTN, RSBN1, CXXC4,
FNDC3A, CINP, CHST1, PC, DDX21, ARMC1, NMNAT1, TPP2, HPS3, FAM76A, ST7L, F8, TRIM59
